primary ovarian insufficiency 12
Mus musculus, Alliance of Genome Resources disease annotations

A primary ovarian insufficiency that has material basis in homozygous mutation in the SYCE1 gene on chromosome 10q26.

Identifier: DOID:0080869
Synonyms: POF12; premature ovarian failure 12
Parent terms: is a autosomal recessive disease; is a primary ovarian insufficiency
Evidence codes: IEA electronic annotation; TAS traceable author statement

Associated genes (1):
- Syce1 (synaptonemal complex central element protein 1): implicated, TAS (Syce1<em1Rrca>) PMID:32402064 | implicated via orthology, IEA based on SYCE1 (Hsa)
